# Gastrointestinal hamartomatous polyps

Organism: Homo sapiens
Source: Enrichr library DisGeNET
Set type: genes associated with a disease
Resource: https://www.disgenet.org

Genes (12):
SDHC, TP53, PTEN, COMP, SDHD, STK11, SEC23B, SDHB, PIK3CA, AKT1, KLLN, SMAD4
